Organism: Drosophila melanogaster
Source: Alliance of Genome Resources disease annotations
Evidence codes: IEA electronic annotation

Associated genes (1):
- blw (bellwether): implicated via orthology, IEA based on ATP5F1A (Hsa)

Disease: mitochondrial complex V (ATP synthase) deficiency nuclear type 4A
A mitochondrial complex V (ATP synthase) deficiency nuclear type 4 characterized by infantile onset of poor feeding and failure to thrive that may resolve spontaneously or progress to include developmental delay with impaired intellectual development and movement abnormalities that has material basis in autosomal dominant inheritance.
Identifier: DOID:0070461
Synonyms: MC5DN4A
Parent terms: is a autosomal dominant disease; is a mitochondrial complex V (ATP synthase) deficiency nuclear type 4
